Organism: Homo sapiens
Source: CellMarker 2.0
Tissue: Endometrium
Condition: Endometrial Cancer

Marker genes (2):
- SELL (selectin L): experiment (PMID 35296668)
- TCL1A (TCL1 family AKT coactivator A): experiment (PMID 35296668)

Cell type: Naive B cell, Endometrium, Endometrial Cancer
Cell Ontology: CL:0000788
Papers: Tertiary lymphoid structures critical for prognosis in endometrial cancer patients. Nature communications 2022 (PMID 35296668)
